# BL434 (NCOA1)

Organism: Homo sapiens
Source: Harmonizome dataset NURSA Protein Complexes
Set type: protein complex
Association: protein-protein complex associations by identification of protein in complex recovered using IP-MS
Measurement: protein complex by immuno-precipitation followed by mass spectrometry

Genes (227):
ACTG1, ACTG2, ACTN4, AHNAK, ALDOA, ANXA2, ARAP2, ARFGAP2, ARHGEF2, ASH2L, BACC1, BRIX1, C4B, CAD, CAPRIN1, CCAR1, CCT2, CDC5L, CDK12, CDK9, CHD3, CHD4, CHD8, CKAP5, CLASP1,
CLASP2, CNOT12, CNOT2, COPZ1, CPSF6, CPSF7, DDX17, DDX21, DDX3X, DDX46, DDX5, DHX9, DYNC1LI2, EBNA1BP2, EEF1A1, EEF1A2, EEF1G, EIF3C, ELOA, ENO1, ENO2, EWSR1, FBL, FKBP15, FLNA,
FLNB, FLNC, FUS, G3BP1, GAPDH, GIGYF2, GNL3L, GTF2I, GTF3C1, H2AC25, H2BC21, HCFC1, HDLBP, HECTD3, HNRNPA1, HNRNPA1L2, HNRNPA2B1, HNRNPD, HNRNPF, HNRNPH2, HNRNPK, HNRNPU, HNRNPUL1, HRNR, HSP90AA1,
HSP90AB1, HSPA1B, HSPA1L, HSPA2, HSPA5, HSPA6, HSPA8, HSPA9, HSPB1, IFI16, ILF2, INO80, KARS1, KCTD3, KDM6A, KIF14, KIF23, KIF5A, KIF5B, KLC4, KPNA2, LMNA, MAP2K7, MAP4, MATR3,
ME2, MKI67, MTCL1, MYH9, NACA, NADSYN1, NCOA1, NCOA6, NF1, NFATC2IP, NHP2, NOLC1, NONO, NOP10, NOP56, NPM1, NUCLEOLIN, NUDT21, NUMA1, P3H1, PAGR1, PARP1, PC, PCBP2, PCBP3,
PCF11, PFKP, PGK1, PICALM, POLR1A, POLR1B, POLR1C, POLR1E, POLR1G, POLR2E, POLR2H, PPFIA1, PRPF8, PUM1, PWP2, RABEP1, RACGAP1, RAVER1, RBBP6, RBBP7, RBM10, RBM39, RBMXL1, RELA, RFC1,
RPL12, RPL21, RPL23A, RPL23AP5, RPL24, RPL26, RPL29, RPL3, RPL31, RPL35, RPL5, RPL6, RPL9, RPLP0, RPRD2, RPS11, RPS14, RPS15, RPS17, RPS18, RPS20, RPS3, RPS3A, RPSA, RSBN1L,
RUVBL2, SCAF4, SCAF8, SEPTIN2, SEPTIN9, SERBP1, SF1, SFPQ, SHKBP1, SMARCA4, SMARCC2, SNRNP200, SNRPA, SP1, SPATS2, SPTAN1, SPTBN1, SRRM1, SSBP3, SYCP2L, TAF15, TARDBP, TCOF1, TMPO, TOP1,
TOP2A, TOP2B, TOPBP1, TP53BP1, TPD52L2, TSR1, TUBA1A, TUBA1C, TUBA3E, TUBB, TUBB2A, TUBB2B, TUBB3, TUBB4B, TUBB6, U2AF2, UBA52, UBAP2L, USP10, VAC14, VIM, VIPAS39, VPS33B, WDHD1, XPO7,
YBX1, ZNF148
